Transcription factor: HIC2 (HIC ZBTB transcriptional repressor 2)
Species: Homo sapiens
Database: ChEA3 tissue library, ovary
Content: genes co-expressed with the factor in samples of this tissue

Co-expressed genes (300):
PI4KA, ZNF74, PI4KAP2, KIR2DS1, CCL26, KIR2DL5A, ISX, CLCA1, VN1R48P, CRKL, DEFA9P, SNAP29, HIGD1AP11, DEFA8P, SPINK1, APOL5, RP5-1155K23.4, GAS2L1P1, SERPIND1, IL4, TFF1, GPC3, RP11-643A5.1, SLC9A3, KLHL22,
MAGEA2, MYO18B, PRSS2, ATF5, GTPBP6, TFF2, PNMA6A, TCEA1P3, S100P, CCPG1, LCNL1, TREHP1, PFKL, LBX2, USP44, RNF224, ZNF628, ALDH1A1, ENPP7P3, PLXNA1, CYP26C1, ALG12, TOX3, MLC1, PTGER1,
MID1IP1, LRFN3, LZTR1, ATP11A, MGAT3, DSPP, COL6A2, HK2, PLEKHF1, TSPEAR, TMEM175, KCNT1, KCNJ9, PRDM15, PRDM16, ZSWIM4, LRP3, SCARF2, RP11-489M13.3, DIPK1B, ZNF316, ZNF513, SH3TC1, PALM3, EMC10,
TSPAN8, CICP14, RP11-262H14.5, MOB2, INHBE, HSPA8P13, EFEMP2, UNC93B7, CRIPAK, CBX4, RP11-803A13.1, SLC6A8, ULK1, MUC5B, ZFPM1, TCHH, FOXQ1, UNC5B, SLC12A7, CLIP3, RUNX1, LCN8, CDH12, CPA2, SNX21,
TTYH3, ABHD16B, RFX1, ENPP7P11, ATN1, IDUA, ADGRL1, AC018892.9, DENND4B, CICP1, SIX5, TMEM150B, NCOR2, RP11-536C10.21, AC016717.1, DMWD, COL6A1, RP11-405F3.2, LRPAP1, RP11-361F15.5, MED15, SLC26A1, CACNA2D2, FLG, SLC25A47P1,
RP5-1100E15.4, MC1R, HNRNPFP1, PRM3, REG4, KCNJ12, CHFR, ABHD17AP4, NTN3, TMEM86B, RP11-537H15.4, HMGB3P31, DNAJC5, RBBP8NL, INTS1, PI4KAP1, TLX2, IFITM5, LAMA5, DDX12P, PDZD4, RUNX3, FSCN2, NOTCH1, DPPA3,
CLDN3, FZD10, ERF, BRD4, UCK1, KLK1, RP11-578F21.2, QSOX1, PCDHA12, ANP32CP, CTD-2005D20.1, ST6GALNAC1, GAK, CCDC74B, HSD17B2, KRTAP10-4, AMDHD2, SLC34A3, JAG2, ZIC1, MGRN1, OVOL3, ESPN, KLHL25, RAB43,
TMEM201, SLC2A6, ZBTB48, RP11-475E11.9, SUSD2, B4GALNT4, TNFRSF25, SLC7A2, ARFRP1, GPR146, GLI4, DUSP9, SLC1A5, DGKQ, RETREG1, CTD-2547E10.3, DGKZ, TSLIG3A, MYPOP, ZSCAN25, IKBKG, SETD1B, CD276, LIMS2, NCDN,
ANKRD20A11P, FBLN2, DTX2P1, PRIMA1, WFS1, NEURL2, RP11-21G15.1, ARVCF, FOXA2, MIB2, PLCH2, ZNF71, LTC4S, PKD1P1, TPO, SDK2, RIPOR3, TSPAN32, MADCAM1, DUXAP2, RENBP, RNASE12, MED26, GATD3, RNF44,
ZNF444, L1TD1, MATN4, CPLANE2, GMPPB, EPS8L2, CELSR1, FURIN, SLC43A1, H4C14, MINDY1, ACTL10, CASZ1, TRIM46, PABPC1L, ASPNAT, MIMS3P, C1orf159, FOXK1, DIP2C-AS1, ADRA2A, BCL9L, LCE1E, RP11-12L8.2, HCFC1,
DMPK, EXD3, RPTOR, NUDT4, NFRKB, WDR6, FAM43A, KMT2B, CHERP, NOSIP, RHBDF1, ADGRF3, LFNG, MTND4LP22, URAD, RTEL1-TNFRSF6B, AC011513.3, ADRA2C, LLGL1, ANO7, HDAC10, RP11-31H15.2, PRM2, ABCD1, IL4I1,
TMEM129, NR1H4, RAI1, CIMAP1B, ADAM8, MED16, TNK2, PHRF1, CACNA1B, AC127070.1, TCN1, RP11-178C3.7, ZNF324, TCEA2, TMEM79, ANAPC5, NOXA1, RPS5P3, MCF2L, LRP5, RAMP1, ITGB4, DIP2A, EIF3FP1, PROM1
